Transcription factor: BBX (BBX high mobility group box domain containing)
Species: Homo sapiens
Database: ChEA3, GTEx co-expression library
Content: the 300 genes whose expression follows the factor's most closely across GTEx samples

Co-expressed genes (300):
TSPYL5, HLTF, PACRGL, SMARCA5, ALMS1, ANKRD42, HMGN5, ZNF677, GPR135, DMRT1, MEX3C, TRPC5OS, CETN3, TAF7L, IFT88, WNK3, ISYNA1, DCAF4L2, RNF38, TRIP12, ZNF560, ZFP91, MAGEB1, SEPTIN14, ZC3H14,
HSF2BP, PRAME, RNF17, SMARCA1, MORF4L1, EID3, TEX14, GLUD2, ZNF829, CFAP300, RBM46, DAZL, IHO1, LINC00654, DYRK4, MOV10L1, GSTM3, SPESP1, PASD1, DDX43, JHY, DEFB123, ASZ1, AKR1E2, ZNF541,
DCAF12L1, KIAA1210, MFF, C18orf54, GLIPR1L2, MEX3B, CCDC158, DDX4, TSPYL6, IPO5, CEP162, NAA11, SMC1B, MORC1, LRRCC1, CST9L, SERPINA5, EIF4G3, SYCP3, MAGEB4, SYCP1, MALINC1, WASHC3, RTL9, CCDC121,
PRR23A, DCAF4L1, TOPAZ1, MAGEC2, PCM1, STK31, C18orf63, IQUB, TDRD1, SPA17, CCDC90B, CCDC172, MAGEA4, NBR1, SPDYA, CTCFL, ODAD2, GLB1L, TERB1, SAMD15, TSGA10, EFCAB6, LRTOMT, MAGEB2, TDRD12,
SLC25A31, MEIOB, PJVK, SPMIP4, KDM4D, CMTR1, MEIOC, SPATA6, CATSPERT, TRIM36, C5orf47, FATE1, PRND, DMRTC2, TTLL5, ZCWPW1, PRRC2A, CENPS, PHF7, RAD17, KRABD1, HERC5, IFT74, MAEL, CAPRIN1,
FAM229B, TTC23L, GPR156, IFI27L1, CATSPERE, RGS22, LUZP4, RPL39L, PIWIL2, MAGEB3, LINC01206, GMPS, MAGEC1, TEX15, CCNY, C9orf43, LRRIQ3, CCDC87, DEUP1, BRD8, EXD1, LEKR1, CLDN11, SSX3, FKBP6,
KLHL10, LINC01609, FOXR2, HSF5, TDRD5, CCER1, CCDC74A, ZNF546, CCDC89, MAJIN, DNAJC5G, SENP1, LINC01019, NUP210L, RBM44, LCA5L, HORMAD2, RBMXL2, FBXO15, CCDC91, ZNF729, ADAM29, C2orf78, ZPBP2, DRC10,
SPATA22, TFDP3, FBXO47, APH1B, DMRTB1, IQCH, AGBL5, HORMAD1, FMR1NB, DEFB119, CCDC54, ACTL8, KCTD19, WDR87, CCDC116, PPP4R3C, CABYR, ODF2, MSL3B, DDX20, SOX30, FBXO24, SNAPC3, INCA1, SPO11,
MROH7, DNAH14, LRRC27, TLE4, SHOC1, FAM228A, TDRG1, CIBAR1, ZNF473, ZFAND4, TTC21A, EPPIN, SLC9B1, SPACA1, DBF4B, SLC9C2, ACTRT3, SCAND3, PIH1D2, OOSP2, SLC6A16, NT5C1B, MARCHF10, RIBC1, PHF13,
PTPRVP, MAGEA3, TRIM60, CCDC74B, PPM1G, C11orf65, ESX1, DCAF1, RBMXL3, MROH2B, ZC3H11D, FAM225A, DNM1P46, FNDC11, RNF32, ACRV1, AKAP3, MAGEB6, DDI1, KIF24, NPAP1, LEF1-AS1, ADAM32, IFT81, STAG3,
ERICH2, TBX18-AS1, REEP6, COX8C, GTSF1, PSMA8, SPATA31F1, PFN4, MLF1, SPACA9, TENT5D, RNF133, GAPDHS, HDGFL1, TKTL2, DNAH8, BRDT, TEX56P, SHCBP1L, ADAM21, CCNB3, ZNF610, ANKRD31, RNF139, PAPOLB,
IFT57, SPATA31D1, DDX53, DHX57, ZPBP, FAM186B, SETX, KDM5B, VWA3B, CALR3, BOD1L2, SPATA19, FAM53A, ANHX, TEX55, TRIM71, FAM217A, TEX101, TMEM239, C1orf141, CFAP97D1, PABPC3, IFT122, DSCR8, NUTM1
